selenotransferase activity
Sus scrofa, Gene Ontology annotations

Catalysis of the transfer of a selenium-containing group from one compound (donor) to another (acceptor).

Identifier: GO:0016785
Synonyms: transferase activity, transferring selenium-containing groups
Parent terms: is a transferase activity
Child terms with annotated genes: O-phosphoseryl-tRNA(Sec) selenium transferase activity (1)
Aspect: molecular function
Evidence codes: IEA electronic annotation

Genes annotated directly (1):
- SEPSECS (Sep (O-phosphoserine) tRNA:Sec (selenocysteine) tRNA synthase): enables, IEA
